Organism: Xenopus laevis
Source: Alliance of Genome Resources disease annotations
Evidence codes: IEA electronic annotation

Associated genes (8):
- htr3a.L (5-hydroxytryptamine (serotonin) receptor 3A, ionotropic L homeolog): implicated via orthology, IEA based on HTR3A (Hsa)
- htr3a.S (5-hydroxytryptamine (serotonin) receptor 3A, ionotropic S homeolog): implicated via orthology, IEA based on HTR3A (Hsa)
- il10.L (interleukin 10 L homeolog): implicated via orthology, IEA based on IL10 (Hsa)
- il10.S (interleukin 10 S homeolog): implicated via orthology, IEA based on IL10 (Hsa)
- slc6a4.L (solute carrier family 6 (neurotransmitter transporter), member 4 L homeolog): implicated via orthology, IEA based on SLC6A4 (Hsa)
- slc6a4.S (solute carrier family 6 (neurotransmitter transporter), member 4 S homeolog): implicated via orthology, IEA based on SLC6A4 (Hsa)
- slc6a4l.L (solute carrier family 6 (neurotransmitter transporter), member 4 like L homeolog): implicated via orthology, IEA based on SLC6A4 (Hsa)
- slc6a4l.S (solute carrier family 6 (neurotransmitter transporter), member 4 like S homeolog): implicated via orthology, IEA based on SLC6A4 (Hsa)

Disease: functional gastric disease
Identifier: DOID:1159
Parent terms: is a stomach disease
